Gene set: EGR1 (part 2 of 3)
Species: Homo sapiens
Database: Harmonizome dataset ChEA Transcription Factor Targets
Description: early growth response 1. The protein encoded by this gene belongs to the EGR family of C2H2-type zinc-finger proteins. It is a nuclear protein and functions as a transcriptional regulator. The products of target genes it activates are required for differentitation and mitogenesis. Studies suggest this is a cancer suppressor gene. [provided by RefSeq, Dec 2014] (NCBI Entrez Gene Database, 1958)
Link: http://www.ncbi.nlm.nih.gov/gene/1958
Set type: transcription factor
Association: target gene-transcription factor associations from low-throughput or high-throughput transcription factor functional studies
Measurement: association by data aggregation

Genes, continued:
MAGI2, TDRD9, VTCN1, UBE2B, HOXB6, CASKIN1, LRRFIP2, TTC7B, RAB31, ARPC5L, ASTN1, WDR26, TENT5C, ERN2, STX2, SLC8A1, FASLG, ISCA2, TRIM41, RASA4, KCNN1, ATXN7L1, NR2F1, FKBP5, ZFP41,
CAAP1, MYL9, MRPL4, HIVEP2, ADD2, PROX2, B3GNT3, KLF16, SH2D2A, CUL9, DUS2, CAPN11, NEU1, COPS7B, NFYB, SEH1L, SLC35B1, KIF3B, SPATA6, S100A3, RPRD1B, SLC43A1, ETNK2, NUDCD3, FGF8,
NSD1, MX1, OCEL1, TMEM41B, IP6K3, MTDH, TNXB, SLC22A11, IL15, NKX3-1, CDON, RASSF8, TNP2, H2AC11, STAT1, MAP2K5, USP12, TFAP2E, OPCML, CLBA1, FGFR3, CERS5, SMCP, LETM1, PRR7,
KIRREL2, C19orf33, REEP5, YWHAH, NR2F2, ATL2, NPTX1, SORBS2, GLIPR2, TVP23C, FLJ46838, GCLM, TMEM178A, ZNF595, PLXNA1, PRUNE1, GUCA1A, HTRA3, DOP1A, ALS2CL, GTF3C2, FBXW5, LOC441242, CASD1, RABEP1,
SELENOW, GSPT1, KDM4B, METAP1D, SLC35F3, BTBD6, CCDC177, DOCK9, DAB1, TAS2R16, HLA-E, TRIB3, ATP1A1, ZNF414, TSKS, NPAS4, SPIRE1, TMEM38A, TMEM52, ADAMTS3, RHOG, IL27RA, SSB, PRR14, GRM8,
TOM1, NPDC1, SLC28A1, CA5A, SDC1, USP28, RCOR2, KCNJ9, MIR103A1, NEDD4, PAK5, BLOC1S3, RSPRY1, FLJ40194, LRRC73, ASB1, PEMT, PARVA, ACOXL, ZFP36L2, USP3, GAB1, FHIP1B, CHRNE, GALNT2,
ATP10B, VCPKMT, MAST2, FBXW11, APOA4, BIRC6, ZNF317, CCDC116, NME6, CPNE6, CA5B, EVC2, ZNF467, ZNF641, RGL2, TRA2A, SMARCB1, TMIE, CCNE1, NSMAF, POGZ, CENPQ, ACSBG2, SLC7A4, ZMAT3,
APOA2, CDH15, GTPBP6, RPH3AL, SLC8A3, ARF3, CDK9, GINS2, DLGAP1, BCL10, B3GNT1, SAMD10, KCNK3, SHB, BCL9, EDAR, SEMA4B, PLD3, CYTH3, NR5A1, CIBAR2, STEAP4, KANSL1L, SUGCT, HSF2BP,
SLC25A26, PRSS16, C9orf85, TRAPPC12, PALS2, ELAVL1, PRAM1, SLC6A12, GNB2, RSAD1, NNMT, SLC35E3, QTMAN, RNF38, PDP2, ARHGAP39, KRABD4, RASGRF1, DOK4, GABRB2, TSKU, LMNB2, SOX5, MED13L, XKR4,
ABCC2, LYN, RCAN2, SIRT5, GALE, MAPKAPK3, PPFIA3, ZFP69B, ABCD2, CLTC, SFXN5, FMO5, DDX50, MRPS2, HDAC6, SLC44A5, LINC02873, RIMS1, UGT1A10, ADH1A, DPP7, CD40, GDF7, RNU11, POLR2C,
NT5C2, ICAM5, TNNT3, TXLNA, NAPSA, ARL5A, ARHGEF10, LIN37, ATP2C2, SAP30, ACADM, CEP89, ZNF521, FLRT3, FMNL1, TMEM126A, CLPSL2, NPBWR1, FOXA2, WNT4, ZFYVE27, CDKN2C, LRRC20, CFL1, WDR90,
SLC22A5, BOD1L1, AVPI1, UTS2R, LY86, RHBG, MARK2, ZNF205, IGBP1, ALG2, EPB41L2, ITPKA, CMAHP, PPP2R1B, SETD3, RHBDL3, MUC2, GNA15, PTCH1, HTR3A, MREG, GSTT1, ZNF780A, GALNT10, NIPSNAP3B,
MKNK1, HEATR4, OLFML2B, SPON2, ACE, CALY, TOR1B, YAF2, MAL, SP8, CPQ, ASGR1, SPOCD1, TBC1D10C, TAF4, MRC2, JUNB, SERTAD4, ZP4, ANO2, BCO1, SLC6A3, MAP1LC3A, SPTBN4, HOXC8,
APH1B, CLSTN1, ENSA, ARMH4, LRRC61, LINC02905, SLC39A6, IRF2BP2, SNTB1, RS1, CRABP2, USP37, CBFA2T3, PRDX2, RGS11, IRGC, ATP6V0A4, DDX5, MAN1A2, H3C2, S100A16, STX17, GVINP1, RAD9A, PEPD,
VPS4A, ESYT3, MYT1, MAPK8IP3, GP2, SLC24A4, RNF39, COQ4, TSN, LBR, TLCD2, CERS4, PPP1R13L, H3C1, FBXL9P, BAIAP2, LCN9, STAG2, MLLT1, TSC22D3, GRIK1, GATA5, ZNF768, PPP1R9B, HFM1,
PNPLA7, CLCA4, UBTD2, RGS19, ZBTB44, TMEM205, MVB12B, CD248, NRSN2, PVR, PODXL2, IMP3, MGLL, RALY, CDK10, TMED9, SLC39A8, TRPM2, CYP4V2, RELN, SLC11A1, EAF1, RSPO1, BMPER, ACAP1,
DMBX1, KCNH3, STK32A, TENT4B, USP10, SLC35B2, ECI2, HS6ST2, CCDC88B, NME3, ANKS6, ZNF358, FAM174C, H4C1, CLNS1A, UBTF, ANO8, DBNDD1, SASH1, LIN7B, DKKL1, SLC25A13, TM7SF2, GAD1, MAN1A1,
SUSD1, ATP11B, PIGU, ABR, SETD1A, OTX1, HDAC9, TMX4, EGFL7, LRRC3, RELB, FERD3L, SDC2, ZYX, ACHE, GNAQ, ABAT, SYT14, PDIA4, PDE3B, TAS1R2, BRCA1, ATG2B, VPS37C, POLG,
SRPK2, NFX1, MORC2, IFT88, LEMD2, CST3, TPTE, HEMK1, TENT4A, PDSS1, NME2, GCC1, PRKX, DLD, BMPR1B, STEEP1, SERHL2, STK32B, NOSIP, PUS3, GRINA, VAT1, AHCTF1, C3, ADAMTS14,
PICALM, HSPB1, FUZ, COL18A1, B4GALT2, CLMN, SLC7A5, HEY1, ZBTB43, S100A1, MASP2, RNMT, BNIP2, CNOT2, CACNA1G, FOXP1, HAMP, STK10, LRP2, RAB1A, ASCL1, FOXG1, SYT7, TUBG1, UTF1,
ITGB8, BRF1, SASS6, MMP24, KDM5B, ARHGEF7, DENND4C, FRMD4A, LBH, LINC01587, B3GNT4, NPTX2, POU3F1, PAX6, MEAK7, CTHRC1, RTN3, BMI1, MARK4, LOC149950, YBEY, PPM1D, ADGRL2, PPM1E, YES1,
PDE6H, SGCA, TANGO2, MAP3K8, ACADVL, RPL38, AK3, INTS6, KPNA1, UBAC1, SFRP1, MTCP1, STAC3, FAIM, HSPH1, PAXIP1, ORC4, IGFBPL1, NTN3, MFSD2A, BICDL1, PEX7, RYR1, CNKSR2, DSTYK,
MEF2D, HDAC11, GPRIN2, STAC2, H2BC11, ANGEL1, CALN1, TCEA3, ZNRF2, METTL1, CLEC11A, CNIH4, NBL1, CYP11B2, ARHGEF16, CDCA4, CYBC1, USP38, CCDC124, GLI2, SSBP2, TMPRSS13, STT3A, ARL4A, CSMD1,
RPA3, BOD1, CHMP4A, INF2, MCF2L2, RNF139, NARS2, KCNMA1, CNFN, DBNL, KLF10, IFRD1, PKNOX1, SFMBT1, C1QL2, ERICH6, SLC35D4, RBBP8NL, SYT2, SLC7A8, DNAJB13, FTCD, OAZ1, WDR1, TGFBRAP1,
EID2, SPDEF, CARD19, PRTN3, GPRIN1, SMIM12, VTA1, GPX4, GRB14, TUBB4B, CDK12, ZMYM6, NRBP1, PHF13, COL6A1, PIK3R1, TAF6, MIR122, PCM1, PRKCB, CRHR1, TIE1, AMPD2, AZI2, CDKN1B,
ECT2, SIPA1, FRMD3, HELZ2, MYO18B, TMEM59L, SCRIB, FA2H, EIF5A, DPP4, PRR14L, ACSS1, FBXL7, KDM6A, LRP3, NR2C2AP, H2AC15, ABCA7, HAGHL, DPYD, CXXC5, TCF4, CMA1, GPR6, PNMT,
TRPM5, PRDM11, CRP, STARD8, SGMS1, IER2, KNG1, ZNF783, YWHAZ, SULF1, SH3BP5, DERL1, STK32C, YIPF2, BMAL1, ARL6IP6, TOX2, UXS1, PCP4, CDYL, NPHP4, ZEB1, CCDC81, PIP5KL1, CCDC8,
G6PD, PLA1A, HAND2, C1R, PIK3R2, HCFC1R1, RXFP3, MEF2A, TSPAN12, BPIFA1, NUP210, FMO4, SLC4A1, DLK2, PRXL2B, MAN1C1, ITGAV, MYL2, KPNA3, SND1, RMC1, H2AC6, CALU, HMMR, CFH,
TMEM53, DERL3, GABRR2, BLK, CTSD, PPT2, RAB19, CASQ2, ETV6, CBLL1, CHST8, MIR455, GYPC, CTTN, WNT16, DOT1L, SLC4A5, TMED4, MAFA, PREX2, GCH1, ZEB2, SCRN2, PALLD, SUFU,
ABLIM2, RBM38, SERPINH1, HID1, SEC22C, KANK3, TSPEAR, MAP1LC3B, SPIRE2, PDE1A, FBLIM1, ARRDC2, NOTCH2, RND2, FKBP2, FBXL5, STRA13, ZNF271P, LMBRD1, LLGL1, CRAT, SPATA19, AR, UMODL1, SPATA13,
MIR423, TCF20, QTGAL, ZNF22, GNL1, SLC9C2, C4B, SERPINB13, C21orf91, FBP2, CAMK2G, AHI1, THEMIS2, STARD7, PLEKHG1, CCT8L2, TBC1D13, EDEM1, ZBTB37, ACTR2, ADCK2, PSD3, TSPYL1, PRKCA, PRG3,
CRYAA, DNAH10, GLUL, MZF1, ARFRP1, MADCAM1, H6PD, SLC25A29, SH2B3, GRB10, TRAF5, CARMIL2, FSTL1, TRIM47, RTN2, BICD1, RIN1, SNTG2, SLF2, FASTKD4, IL4I1, ZNF652, LAP3, NCOA4, SESN3,
DLX2, NFRKB, ANO7, TAL1, HS3ST6, SCFD2, KIAA0513, MACROH2A2, BEST2, ZBTB22, FSCN1, KLF8, PXK, MMP15, DAAM2, LRRC27, TP53BP2, KCNIP4, IAH1, FAM24B, THNSL1, TAFA5, CACNB4, SLC16A3, HS6ST1,
STK4, ATP6V1C1, FZD6, ZAR1, ATG9B, CDH24, EHD1, CYBA, GATA6, RICTOR, SRMS, BRPF3, ZNF367, PRMT2, SP110, SLC11A2, NKX3-2, H1-10-AS1, MATCAP2, MIR7-3HG, SYMPK, FIBCD1, BMP2K, SCYL1, RAP2C,
HEYL, MLLT11, ARHGAP21, PRKAA1, RNPEPL1, CPSF1, GALNS, IFIT3, XPR1, MESD, NOG, GHRL, ATXN2, TRAF1, WNK2, SLC35E4, SAMD8, DOP1B, TBX21, HPDL, CARD10, CABLES2, TRIP13, DNAJC27, LTBP3,
ATP5MK, LTAP1, TECR, GALNT17, PPY, ADAMTS16, H3C11, CCDC167, NDUFB9, TRIM62, KCNC4, CREB3L3, MGAT5, ZNF789, BZW1, DCD, ASTN2, ARHGAP22, ZBTB10, RRM2B, IDE, CCT4, SGPL1, OR13J1, GM2A,
RTF2, TMEM121B, NUMA1, HPCAL1, WDFY3, COQ8A, RPS4X, SPMAP2, CLDN11, KDSR, RHPN1, ATAD3B, CACNG4, LINC00575, PSMB7, PTK2, FSTL3, SNHG14, METTL27, FAF1, P2RX6, TM7SF3, PHF21A, ATXN3, NUMB,
ATF1, CCN1, CLPX, RBMS1, ANP32D, FOXN3, SBK1, NPHP3, BASP1, KRABD3, DMAC1, TLE4, TRAPPC5, POLR2I, DNAJC10, ATP6V0B, LYPD3, SLC25A37, KCND2, TMEM102, HSP90AB1, GPBP1, RAB11FIP4, HACD1, EPHB2,
PTPRO, SLC2A10, SERPINA5, TACC1, FARS2, ARHGAP35, ZBTB20, COL23A1, KLHL13, FBXW2, GHRHR, AJAP1, NINJ1, KCNIP3, RNF2, AP1M1, B4GALT3, RSPO4, CAPZA2, KLHL36, MGAT5B, TNIP2, SCUBE1, ETS2, POLR3B,
SLC17A8, ZNF7, PSG1, ACD, TMEM63A, TLR5, RUNX3, CNEP1R1, FCHO1, INSRR, DVL1, PPIH, DNAJB6, SIX2, SAMD14, AP2A1, JAKMIP1, LPO, SAMD1, GLP1R, SMARCC2, SSC4D, MGAT4A, GDF1, H3-4,
IRAK3, PRPF39, NELL1, SNX27, CNOT6L, REEP3, CSF2, DDR1, PTPN13, ZNF557, PAWR, DPYSL5, RACK1, LYPD6, GARRE1, MCRIP2, CRTAC1, ADA2, UFD1, LMF1, SLC25A25, MSRA, EMID1, GRIN1, EXOC3,
SPA17, WDR5, RAB35, ZNF524, CDKN1A, GMPS, DHX34, VAX2, IKBIP, CHSY1, ALKBH4, NOM1, HDAC4, DSCAM, NRN1, TIPE1, SKOR2, DHX35, CITED2, SLC24A3, HTT, MRPL55, CLCF1, ZNF276, SYT6,
PLEKHG5, MYO1F, H4C2, PABPC4, RAX2, TRIP6, PRKCE, IRF5, PRKCD, TRPV6, ATP8A2, RARA, INSR, EXPH5, OGDHL, CAPN15, ROGDI, KCNA7, TULP4, PSD2, ARMC5, NPY4R, CD109, ADORA3, PRCP,
CPZ, CTBP1, AGAP1, CRB2, PRRX2, ZNF718, NME1, MACROD1, FAH, LRFN4, PHLDA2, CPNE9, TRIM3, DAZAP1, CSRNP2, GHR, MUM1, SERPINB1, KBTBD7, RPL18, SCNN1D, RNF32, GCLC, RTL10, SH3GL1,
JUP, TRH, DDX54, LURAP1, THADA, PTBP3, RPL8, ANKH, YIPF3, PRAME, KCNJ5-AS1, LMNTD2, INHA, SPTBN1, MEIS1, PSMG1, TTC9C, CEND1, ADAP1, GOLGA7, BANF2, AMHR2, CNOT4, R3HCC1L, ATP5F1D,
ZNF385B, PLXNC1, BARHL1, GPA33, NMNAT2, TRAPPC2L, NTM, CILP, CALB2, PJA2, PIP4K2B, ZNF500, SH3PXD2A, SMAD3, EIF2AK1, RAB6A, P3H3, CELF4, CHRM2, HNRNPD, CERCAM, TACR3, LRRC14, ASH1L, TMEM131L,
AKAP11, IRF2, FBXO21, EBP, MRPS24, SPG21, FAAP100, IBA57, SIGLEC10, KLF6, TERF2, PRAP1, CDC26, RUNX2, IGF2BP1, ZNF395, ITGAL, EPHB4, NSD2, ISOC2, CACNA1S, KBTBD11, NDOR1, TCF7L2, BRD9,
ARMC7, VASP, TRIM67, NOTCH4, USB1, TMEM117, PDGFB, SNX16, MAP3K7, ACOT4, PPP1R35, REST, MAGEA11, ABCG4, TEX2, CYBRD1, EMP3, XIRP1, ARF5, PDLIM4, SNF8, CHRND, CFAP20, ATP1A3, TRIR,
ANXA5, SHKBP1, PLG, KIFC3, LZTR1, OGFR, PSKH1, SYT11, P4HB, ID1, UBE2R2, OTOS, FSD1, TCERG1, TRAF7, STAP2, SUSD6, CFAP65, SHROOM1, KCNJ10, RPL27A, C3orf36, RBM39, HOOK2, ACTN3,
PLXNB1, PSIP1, OCA2, PPP1R21, DACT3, CEP85, CLTCL1, PANK4, LECT2, KITLG, RPRD1A, KHSRP, TUBB2B, DEGS2, UAP1L1, ARHGAP6, BHLHA15, CLSPN, KU-MEL-3, CREB3L4, RNF126, SHANK2, WARS1, SEMA6C, ANK1,
CHD9, MYDGF, PFDN2, HERC5, CDC42BPB, CYP4B1, GPR137B, MAPKBP1, SF1, ARHGAP45, ACOX2, MRPL23, EMILIN3, SNAP29, CRAMP1, CAPZB, TTC4, DYNC2I2, JUND, ALS2, GOLGA3, SAMD11, MECP2, TAFAZZIN, PYHIN1,
MYBPC2, PPP4R4, UCK1, CAMKMT, HLA-A, INTS15, CACNA2D4, PTTG1IP, CD302, LGALS1, FOXN2, IL17RE, DCTN4, HMOX2, INHBB, IL13, DIPK1B, GUCY1A2, SERPINA3, LDOC1, ISYNA1, ZNF148, ANKRD45, BOP1, KANK4,
ETV3, ABCA3, SERBP1, COL18A1-AS1, PRP4K, KLHL14, RPS8, RPL28, NPTN, CAMLG, BTG2, CFB, KCNJ11, SLC39A3, HMGA1, RNF170, SLC45A2, NRCAM, FGD5, KCNE1, ITFG1, UVRAG, COL26A1, TP73, ETFBKMT,
ZNF444, RNF43, CALCOCO2, RMP64, DDN, MPP3, MXD3, TMEM161B, H3C7, TRUB2, ACTN4, EIF5, VKORC1L1, C1RL, SPOCK1, EMC8, CBX2, WWP2, CTSL, TMEM130, TXNRD2, LPCAT2, JAZF1, HBM, ZNF786,
NBN, ANGPTL4, TNFAIP2, BAD, RPS12, TMEM25, USH1G, EBI3, EYA3, CIRBP, CYYR1, MAP1S, HOXD9, H2BC8, CLHC1, PRKDC, SLC6A6, PPP4C, PPIL1, MBOAT7, CPNE7, RSPH3, H3C8, GPR25, KCNK7,
SLC18A3, EVA1C, FBXL20, DNAI7, ZNF362, TPRA1, FADS3, ASZ1, YPEL2, CTU1, LEPR, TIFA, GPC2, ARID3B, RBP1, SLC27A1, PGR, WFDC1, FBLN2, MRPS23, RSU1, CSF3R, SLC16A9, EVI5L, EBF3,
IGFBP6, INTS11, H2BP2, DICER1, TUB, ARHGAP12, TACR2, RUVBL2, ARAP1, TRAPPC9, BCAR1, MAST1, SACK1G, THAP12, NKD2, POLR1E, HMGB2, ZBTB17, ZDHHC19, LYNX1, ZBTB7B, OXSR1, SYNDIG1, GTPBP10, ATG10,
APCDD1, CBR3, NHEJ1, GOLM2, COMMD3, TEX14, LDHD, TBL3, FOXC2, SLC6A19, TBC1D21, SCN5A, NAT8B, HYOU1, ARHGEF9, STIM2, SDR42E1, OR10Q1, SLC22A25, CACNA1B, KLC3, PNPLA5, ZNF43, OBP2A, DAGLA,
PPP1R3F, DOC2A, DGCR2, MYORG, PIK3C3, SPSB3, KRT19, ADNP, TERT, TBC1D14, EFHD2, CAPG, KIF5C, HCG27, ING1, GALNT13, SFMBT2, MDN1, RAPGEFL1, ITPKC, CLSTN3, PRDX6, MRPL28, ABHD17B, LSP1,
BCKDHA, OSBPL6, STAT5A, ADRA2A, EIF3K, BDKRB1, DDAH1, RAB7B, MPL, ZDHHC8, ERLEC1, ATXN7L2, RANBP1, CIROZ, MRPL27, DNM1, JPT1, DUS3L, CAMSAP2, AFG3L2, VNN3P, NDRG1, BEND6, RAMP3, GADD45G,
TTLL7, LENG8, SFXN3, POLG2, OTOF, DDX6, FAM120A, CPEB3, LY6E, TSEN34, NXNL2, ATF6B, TMUB1, MUC17, AHCYL1, SYN1, EFHB, RILP, TMEM74B, GDF5, FAM219A, MEGF11, TAP2, JRK, ICOSLG,
TNIK, B3GNT2, GPR20, IMPDH2, GLS2, CDK15, SLC47A1, ARID3A, FLT4, RNPS1, DGCR6L, PIP5K1A, FUS, GALNT6, PIK3C2G, ALDH1B1, UBE2E1, MBD6, LFNG, IWS1, IL1R2, TMEM151A, SYNJ2, MED16, LCOR,
SIPA1L3, ZSWIM4, MAN2B1, P3H1, NRROS, LINC00523, NTNG1, USF2, HOXD8, ABHD16B, HECTD4, SUB1, HBS1L, FAM110B, SLC16A5, HS3ST1, PXDC1, CCDC27, RAD50, LINC00315, PPP6R2, NELFA, TAGLN2, IGF2, EPHX1,
ANKS1B, TPCN2, GFOD1, DAPK3, FBXL4, KLF9, HIC2, PRKCG, ING2, RAB5A, DUSP15, NCR3, NME7, BOK, PGGHG, ADD1, WRNIP1, NXPH3, TNFAIP1, GDI1, NTN1, RBM25, GANAB, IFNAR2, SLC8B1,
KANK2, BCL6, ADAMTSL2, ZNF432, RING1, CROCC, NXN, ZNF628, SLC29A4, APLP2, KCNQ2, EIF4E2, SYT12, OLFM1, STAP1, TMEM69, KCTD7, GPR84, SECTM1, CFAP161, PLXNA3, ZNF517, ARC, MAP3K14, C1orf105,
IKBKB, GPHN, ADGRE5, C21orf58, EPAS1, ADGRA1, MYRF, RAX, THBS2, CMKLR1, DIP2C, PKIG, DYNC2LI1, RAB5B, ENTPD2, PLIN2, SLCO5A1, ANKS4B, COX5A, DNAJC2, YAE1, THOC1, PHIP, PMF1, TMEM92,
FOXN1, GSTP1, UNC93B1, PPARG, KDR, LPAR5, ZNF200, RAB36, DYNC2I1, LRRC71, ATP5PO, BMP6, TMEM163, P2RY4, TUBA1A, PPP1R26, CEMIP, WFDC2, TNFRSF14, SUCLG2, TNNI2, ATP4A, CXCL12, FANK1, MTHFSD,
SYT15, SLC12A5, SHE, NUMBL, NANOS1, LIPC, SNAP25, KPNB1, SAPCD2, TYMP, UGCG, LRFN3, KLF14, SBNO2, BCL9L, DNALI1, XKR7, OSGEP, CTIF, AQP5, PRR16, WASH3P, MAP6, SLC25A51, ALAD,
TCF25, HOMER2, JSRP1, TAF15, XPO6, GNB1L, KDM1B, ASCL2, UBXN6, ZNF672, EFNA3, FCHSD1, H4C13, EXOC3L4, XPO1, NR4A1, WNK4, FGF3, TRIM5, MACF1, FBXL14, PPP1R9A, ATP8A1, ATP5MJ, CHPF2,
PTMA, TAOK3, RAP1GAP, TENT5B, UBE2Q2, NOB1, MIR1915HG, TRAM2, SART1, UTP14A, CABP7, COL6A2, MOB3C, GRK7, ZNF160, ALX3, JARID2, ARCN1, SLC19A1, SLC25A34, C6orf62, EXOC4, ZNF585A, RALGPS2, PLEKHG3,
MIGA2, COX6A2, GLIS1, YY1, MYO9B, NPM2, RHBDF2, FJX1, RAP1A, MIER3, ZNF764, CELF6, DNAJC5, CD58, DBH, FAM216A, SDHB, CRYGA, JPH3, HPRT1, MYEOV, CLN8, PGLYRP4, BICD2, ANKRD28,
NOXA1, ERCC6, TP53I3, HMGCR, FOXA3, SNUPN, DNAH9, CAVIN1, JAG2, CCDC42, HHAT, ABCA13, IL22RA1, TEX261, LHFPL2, HNRNPF, ANKLE1, TSGA10IP, LYPD5, HES4, METTL21A, RHAG, PACSIN1, ABCA2, CDK19,
HDAC10, SLC15A3, AKT1, MAL2, CTDSP2, H2BC15, ATP1A2, MOGAT2, GTPBP2, TMEM87B, ABHD2, ERGIC3, SPTY2D1, SULT2B1, VWC2, ZNF354B, OLFM2, STRADA, HSPA1A, DNAAF5, BPIFB1, PIP, EZR, FOXO1, RNF19A,
LIX1L, RPLP2, PAK1, DKK4, VEGFB, PRDM16, MTERF2, SCRT1, FGFRL1, KRT71, KLC2, REL, EMILIN2, DLX1, NHERF2, CPNE2, NIPBL, RFC2, IPO13, LPCAT4, PPAT, SOAT1, SCN3B, RCC2, FNDC3A,
PHOX2A, ASL, CDK2AP1, SLCO1B3, ADCY10, FURIN, SLC35F5, L3MBTL3, CLDN5, UBC, ELL3, GRB7, TNK2, ASB7, RAPGEF4, TTC3, FYCO1, SDS, GDF6, SDC4, WASL, ZNF26, BCAT2, CIZ1, PGPEP1,
SLC25A18, B3GAT1, CD300LG, CLDN3, LEAP2, TPSD1, HCRT, DCLK2, CDCP1, SLC26A10P, GJC2, DPP6, CHST5, VANGL1, U2AF2, IZUMO4, NPR3, JUN, JADE1, HLA-F, MAP3K11, KMT5C, LMX1A, ARHGAP15, TMC4,
SZT2, KCNC3, ARHGAP20, RASL10B, DNAH17, SSU72, DRD4, ZNF16, AMPD3, GIMAP8, FZD8, ARHGAP33, ZNF239, CAMK1D, PCNX1, GNB1, PSMD4, SHOX2, VIPR2, GSX2, IMMP2L, SYDE1, EMX2, TBKBP1, PBX4,
MAFG, DMTN, NKX6-2, ADGRL3, ALPK1, DELE1, CTXN1, H4C6, SDCBP, HOXB2, AMZ2, LRP5, MYL11, MMP8, SLC1A4, BICRA, NES, USP44, TBX2, GNMT, TMEM150A, STRIP1, CLK4, CCDC180, F8,
PKP2, SCN4B, VAV1, IMP4, ARL10, VCL, PLSCR2, PIN1, FBXO17, STC1, TTBK1, SPECC1, DHRS3, TRAPPC14, GBP6, KCNH2, SERGEF, ZNF433, RAB40C, HES1, PWP2, GATA2, HMGA2, CYTH1, RPRML,
CDYL2, WNT11, TM6SF2, GPR68, MAZ, SYCP2, CDC42EP1, PTBP2, KLC4, KNDC1, MAP3K21, TAS1R3, ZNF777, COP1, EPM2A, TUT4, TEAD3, UNC45B, NTRK3, VILL, TBK1, BRWD1, HROB, UTY, DNAJA2,
B4GALNT1, COL1A1, MAD1L1, EIF3B, PDHB, CLDN6, TSC2, ABCF2, SIGLEC5, IGF2BP2, TESK1, HHEX, HDAC1, VPS13D, DLX4, GLDC, DEPDC7, MYO7A, TRAF3, FAM167A, PITX1, EGFL8, NEDD4L, INHBC, HMGN1,
DPYSL4, CHFR, PIAS4, SENP1, PPP2R5A, CDK5R1, ACTR1B, ZNF771, CDK8, MMP17, SLC6A17, ATP6V1C2, LYRM4, DUXA, VDAC1, HRAS, AGFG1, GPAM, INSL3, MSL3, RRBP1, KDM2B, MAP7D1, CACNB1, ELOB,
CREB3L2, PCGF3, APOLTP, IPPK, LIN7C, ARVCF, LPIN1, EPC2, SPRED2, GUCA2B, GNPNAT1, DDAH2, DDC, MSRB1, BCORL1, TMCC3, ADRA2C, OSBPL1A, CUEDC2, OR10C1, POP7, GNG7, CHST9, BCL7C, INAVA,
ETV5, RYR3, H3C3, IFNL1, ZNRF1, EPB41L4A, MAK16, GRM2, ADNP2, NDUFAF2, CAD, MRPL51, CDKN2D, RRP1, FABP1, RIN3, FGF4, MEIS2, SORL1, ZFC3H1, MRTFA, GRK6, SLC39A4, CDS1, ANKRD11,
MLYCD, MED15, SGTB, SCARF2, CCL27, RASA2, CCDC6, UVSSA, PIM2, TOP2B, HLX, CRACR2B, PPP1R12C, CD40LG, KRT38, EN1, ORAI2, VPS13B, ADGRB2, ZXDC, JPH4, ST8SIA2, BCAR3, TRIM45, HDAC5,
RNF40, MIR339, AKAP6, PATE1, TONSL, SPRY2, HES2, ANKMY1, UQCC6, ZNF579, MYO1C, MKLN1, OBSCN, TUBA1B, IL27, ARMC6, ISL2, STN1, BRSK2, MSH2, MICU1, STX18, GGN, MFRP, NUP160,
LINGO1, CHAF1A, CMAS, STAU1, SUZ12, ZNF335, KCNAB1, CEP72, CCDC24, SEC11A, AP1AR, RIOK3, COX5B, FBXL6, GOLPH3, FAT2, NKTR, ALDH18A1, CDK4, FAM50B, PDCD1, KLF12, CD83, KLK14, ZC3H12A,
PIM1, CCDC102B, ZC3H14, FGFR1, SLC10A1, NFYC, IMPDH1, LIG3, PMFBP1, TRIM28, TACC3, KCNT1, UBE2I, XYLT2, RAB6B, EIF1, RHCG, SCNN1B, AKIRIN2, WIPI1, CIMAP1A, DYNC1H1, NUP93, ANKRD35, NEUROD2,
STAT3, ZNF804B, TREH, PXN, ANKRD26, GMDS, PTCRA, N4BP3, FAM117A, KCNK9, NOL11, ZNF618, UNKL, DLX6, KIFC1, IL15RA, MCM3AP, CD1E, SCAI, PRDX5, NKPD1, AP2A2, TSPAN1, MAF, BRAT1,
SORCS3, BTG1, PDZD4, DMTF1, RASA3, DNAJC5G, MORN1, C19orf12, SEC24A, SEMA4A, DYNC1LI1, FAM13A, RALA, DTNB, MOXD1, CXCR4, YWHAG, ADGRD1, RFX2, TMEM120A, FOXH1, MCUR1, PPIE, ING5, BCAS3
